Organism: Homo sapiens
Source: Rat Genome Database disease ontology annotations
Evidence codes: IAGP association of genotype and phenotype

Genes annotated directly (1):
- HBB (hemoglobin subunit beta): IAGP from ClinVar; IAGP from ClinVar PMID:11857746

Disease: beta-thalassemia intermedia
A beta thalassemia that is characterized by mild to moderate anemia along with slow growth and bone abnormalities appearing in early childhood or later in life.
Identifier: DOID:0080772
Synonyms: thalassemia intermedia
Parent terms: is a autosomal recessive disease; is a beta thalassemia
